Organism: Gallus gallus
Source: miEAA, miRBase Seed family mature

microRNAs (1):
- gga-miR-6579-5p

microRNA set: AACGCCG
